GO term: RNA polymerase II complex binding
Species: Danio rerio
Database: Gene Ontology annotations
Description: Binding to an RNA polymerase II core enzyme, a multisubunit eukaryotic nuclear RNA polymerase typically composed of twelve subunits.
Identifier: GO:0000993
Synonyms: RNA polymerase II core binding; RNAP II core binding
Parent terms: is a RNA polymerase core enzyme binding
Child terms with annotated genes: RNA polymerase II C-terminal domain binding (8)
Aspect: molecular function
Evidence codes: IBA biological aspect of ancestor; ISS sequence or structural similarity

Genes annotated directly (6):
- rprd1b (regulation of nuclear pre-mRNA domain containing 1B): enables, IBA
- uvssa (UV-stimulated scaffold protein A): enables, ISS; IBA
- supt4h1 (SPT4 homolog, DSIF elongation factor subunit): enables, IBA
- paf1 (PAF1 homolog, Paf1/RNA polymerase II complex component): enables, ISS; IBA
- cdc73 (cell division cycle 73, Paf1/RNA polymerase II complex component, homolog (S. cerevisiae)): enables, IBA
- waca (WW domain containing adaptor with coiled-coil a): enables, ISS; IBA

Genes annotated directly: enables, ISS (4):
- rtraf (RNA transcription, translation and transport factor)
- znf326 (zinc finger protein 326)
- smyd2a (SET and MYND domain containing 2a)
- smyd2b (SET and MYND domain containing 2b)

Further genes annotated to more specific terms (7):
pcif1, scaf4b, rprd2b, leo1, scaf1, scaf4a, slc30a8
